Organism: Homo sapiens
Source: DSigDB
Evidence: PubChem bioassay activity

Targets (7):
- AHR (aryl hydrocarbon receptor): Potency 45.0731 uM; AhR Potency (uM) 45.0731 uM
- GNA15 (G protein subunit alpha 15)
- GNAI1 (G protein subunit alpha i1)
- PRMT1 (protein arginine methyltransferase 1)
- RGS12 (regulator of G protein signaling 12)
- TAAR1 (trace amine associated receptor 1)
- TRA (T cell receptor alpha locus)

Compound: riboflavin
